GO term: sarcoplasmic reticulum membrane
Species: Caenorhabditis elegans
Database: Gene Ontology annotations
Description: The lipid bilayer surrounding the sarcoplasmic reticulum.
Identifier: GO:0033017
Parent terms: is a endoplasmic reticulum membrane; is a bounding membrane of organelle; part of sarcoplasmic reticulum
Aspect: cellular component
Evidence codes: IBA biological aspect of ancestor; IDA direct assay; IEA electronic annotation

Genes annotated directly (6):
- pmr-1 (Calcium-transporting ATPase): located in, IEA
- rnf-121 (E3 ubiquitin ligase rnf-121): located in, IDA PMID:20357004
- sca-1 (Calcium-transporting ATPase): located in, IEA
- tric-1B.1 (Trimeric intracellular cation channel type 1B.1): is active in, IBA
- tric-1B.2 (Trimeric intracellular cation channel type 1B.2): is active in, IBA
- unc-68 (Ryanodine receptor): located in, IEA
